Transcription factor: SS18 (SS18 subunit of BAF chromatin remodeling complex) (part 1 of 4)
Species: Homo sapiens
Database: TFLink, small- and large-scale evidence

Targets (13072):
A1BG, A2M, A2ML1, AAAS, AACS, AADAT, AAGAB, AAK1, AAMDC, AAMP, AANAT, AAR2, AARD, AARS1, AARS2, AARSD1, AASDH, AASDHPPT, ABAT, ABCA1, ABCA10, ABCA12, ABCA13, ABCA2, ABCA3,
ABCA4, ABCA5, ABCA6, ABCA7, ABCA8, ABCB10, ABCB4, ABCB6, ABCB7, ABCB8, ABCB9, ABCC1, ABCC11, ABCC12, ABCC2, ABCC3, ABCC4, ABCC5, ABCC8, ABCD1, ABCD3, ABCD4, ABCE1, ABCF1, ABCF2,
ABCF3, ABCG1, ABCG2, ABCG4, ABHD10, ABHD11, ABHD12, ABHD13, ABHD14A, ABHD14A-ACY1, ABHD14B, ABHD15, ABHD16A, ABHD17A, ABHD17B, ABHD18, ABHD2, ABHD3, ABHD5, ABHD6, ABHD8, ABI1, ABI2, ABI3BP, ABITRAM,
ABL1, ABL2, ABLIM1, ABLIM2, ABLIM3, ABR, ABRACL, ABRAXAS1, ABRAXAS2, ABT1, ABTB1, ABTB2, ABTB3, ACAA1, ACAA2, ACACA, ACACB, ACAD10, ACAD11, ACAD8, ACAD9, ACADL, ACADM, ACADS, ACADSB,
ACADVL, ACAN, ACAP1, ACAP2, ACAP3, ACAT1, ACAT2, ACBD3, ACBD4, ACBD5, ACBD6, ACBD7, ACCS, ACD, ACER2, ACER3, ACHE, ACIN1, ACKR2, ACKR3, ACLY, ACO1, ACO2, ACOT11, ACOT13,
ACOT2, ACOT7, ACOT8, ACOX1, ACOX2, ACOX3, ACP1, ACP2, ACP3, ACP6, ACSBG2, ACSF2, ACSF3, ACSL1, ACSL3, ACSL4, ACSL5, ACSL6, ACSM3, ACSS1, ACSS2, ACTA2, ACTB, ACTBL2, ACTG1,
ACTL6A, ACTL6B, ACTL7A, ACTL8, ACTMAP, ACTN1, ACTN2, ACTN3, ACTN4, ACTR10, ACTR1B, ACTR2, ACTR3, ACTR3C, ACTR6, ACTR8, ACVR1, ACVR1C, ACVR2A, ACVR2B, ACYP1, ACYP2, ADAD2, ADAM10, ADAM11,
ADAM12, ADAM15, ADAM17, ADAM22, ADAM32, ADAM33, ADAM8, ADAMTS1, ADAMTS10, ADAMTS12, ADAMTS14, ADAMTS15, ADAMTS16, ADAMTS17, ADAMTS18, ADAMTS19, ADAMTS2, ADAMTS3, ADAMTS6, ADAMTS7, ADAMTS9, ADAMTSL1, ADAMTSL2, ADAMTSL3, ADAMTSL4,
ADAMTSL5, ADAP1, ADAP2, ADAR, ADAT1, ADAT2, ADAT3, ADCK2, ADCK5, ADCY1, ADCY3, ADCY5, ADCY6, ADCY7, ADCY9, ADCYAP1, ADD1, ADD2, ADD3, ADGB, ADGRA1, ADGRA2, ADGRA3, ADGRB1, ADGRB2,
ADGRB3, ADGRD1, ADGRD2, ADGRE3, ADGRF3, ADGRF4, ADGRF5, ADGRG1, ADGRG6, ADGRL1, ADGRL2, ADH4, ADH5, ADHFE1, ADI1, ADIPOR1, ADIPOR2, ADISSP, ADK, ADM, ADNP, ADNP2, ADO, ADORA1, ADORA2A,
ADORA2B, ADPGK, ADPRHL1, ADPRM, ADPRS, ADRA1A, ADRA1B, ADRA1D, ADRA2A, ADRA2B, ADRA2C, ADRB1, ADRM1, ADSL, ADSS1, ADSS2, ADTRP, AEBP1, AEBP2, AEN, AFAP1, AFAP1L2, AFDN, AFF1, AFF2,
AFF3, AFF4, AFG1L, AFG2A, AFG3L2, AFMID, AFP, AFTPH, AGA, AGAP1, AGAP2, AGAP3, AGBL2, AGBL3, AGBL4, AGBL5, AGFG1, AGFG2, AGGF1, AGK, AGL, AGMO, AGO1, AGO2, AGO3,
AGPAT1, AGPAT2, AGPAT3, AGPAT4, AGPAT5, AGPS, AGR2, AGRN, AGT, AGTR1, AHCTF1, AHCY, AHCYL1, AHCYL2, AHDC1, AHI1, AHNAK, AHNAK2, AHR, AHRR, AHSA1, AHSA2P, AIDA, AIFM1, AIFM2,
AIG1, AIM2, AIMP1, AIMP2, AIPL1, AIRE, AIRIM, AJAP1, AJM1, AJUBA, AK1, AK2, AK3, AK4, AK5, AK6, AK7, AK9, AKAIN1, AKAP1, AKAP10, AKAP12, AKAP13, AKAP17A, AKAP19,
AKAP3, AKAP5, AKAP6, AKAP7, AKAP8, AKAP8L, AKAP9, AKIRIN1, AKIRIN2, AKNA, AKNAD1, AKR1A1, AKR1B1, AKR1B10, AKR1B15, AKR1C1, AKR1C3, AKR1D1, AKR1E2, AKR7A2, AKT1S1, AKT2, AKT3, AKTIP, ALAD,
ALAS1, ALCAM, ALDH18A1, ALDH1A1, ALDH1A2, ALDH1A3, ALDH1B1, ALDH1L2, ALDH3A1, ALDH3A2, ALDH3B1, ALDH4A1, ALDH5A1, ALDH7A1, ALDH9A1, ALDOA, ALG1, ALG10, ALG10B, ALG12, ALG13, ALG14, ALG2, ALG3, ALG5,
ALG8, ALG9, ALK, ALKAL2, ALKBH1, ALKBH2, ALKBH3, ALKBH4, ALKBH5, ALKBH7, ALKBH8, ALMS1, ALOX12, ALOX12B, ALOX5, ALOX5AP, ALOXE3, ALPK1, ALPK2, ALPL, ALS2, ALX4, AMACR, AMBRA1, AMD1,
AMDHD1, AMDHD2, AMER1, AMER3, AMFR, AMH, AMIGO2, AMMECR1, AMMECR1L, AMN1, AMOTL1, AMOTL2, AMPD1, AMPD2, AMPD3, AMPH, AMT, AMZ1, AMZ2, ANAPC1, ANAPC10, ANAPC13, ANAPC15, ANAPC16, ANAPC2,
ANAPC4, ANAPC5, ANAPC7, ANG, ANGEL1, ANGEL2, ANGPT1, ANGPT2, ANGPTL1, ANGPTL2, ANGPTL3, ANGPTL4, ANK1, ANK2, ANK3, ANKAR, ANKEF1, ANKFN1, ANKFY1, ANKH, ANKHD1, ANKIB1, ANKLE2, ANKMY1, ANKRA2,
ANKRD1, ANKRD10, ANKRD11, ANKRD12, ANKRD13A, ANKRD13B, ANKRD13C, ANKRD13C-DT, ANKRD13D, ANKRD16, ANKRD17, ANKRD18A, ANKRD18B, ANKRD2, ANKRD20A2P, ANKRD20A3P, ANKRD20A4P, ANKRD23, ANKRD24, ANKRD28, ANKRD29, ANKRD31, ANKRD33B, ANKRD34A, ANKRD36,
ANKRD36B, ANKRD36C, ANKRD37, ANKRD39, ANKRD40, ANKRD42, ANKRD44, ANKRD46, ANKRD49, ANKRD50, ANKRD52, ANKRD54, ANKRD6, ANKRD60, ANKRD63, ANKRD9, ANKS1B, ANKS3, ANKS6, ANKUB1, ANKZF1, ANLN, ANO1, ANO10, ANO2,
ANO3, ANO4, ANO6, ANO7, ANO8, ANO9, ANP32A, ANP32B, ANP32E, ANPEP, ANTKMT, ANTXR1, ANTXR2, ANTXRL, ANXA1, ANXA11, ANXA13, ANXA2, ANXA2R, ANXA3, ANXA4, ANXA5, ANXA6, ANXA8, ANXA8L1,
ANXA9, AOAH, AOPEP, AOX1, AP1G1, AP1G2, AP1M1, AP1M2, AP1S1, AP1S3, AP2A2, AP2B1, AP2M1, AP2S1, AP3B1, AP3B2, AP3D1, AP3M1, AP3M2, AP3S1, AP3S2, AP4B1, AP4E1, AP4M1, AP4S1,
AP5B1, AP5M1, AP5S1, AP5Z1, APAF1, APBA1, APBA2, APBA3, APBB1, APBB2, APBB3, APC, APC2, APCDD1, APCDD1L, APEH, APEX1, APEX2, APH1A, APH1B, API5, APLF, APLN, APLP1, APLP2,
APMAP, APOA1, APOA5, APOBEC3B, APOBEC3C, APOBEC3D, APOBEC3H, APOC1, APOC3, APOL2, APOL3, APOL6, APOLD1, APOM, APOO, APOOL, APP, APPBP2, APPL1, APPL2, APRT, APTX, AQP1, AQP11, AQP3,
AQP5, AQP6, AQP7, AQR, ARAP1, ARAP2, ARB2A, ARC, ARCN1, AREL1, ARF1, ARF3, ARF4, ARF5, ARF6, ARFGAP1, ARFGAP2, ARFGAP3, ARFGEF1, ARFGEF2, ARFGEF3, ARFIP1, ARFRP1, ARG2, ARGLU1,
ARHGAP1, ARHGAP10, ARHGAP11A, ARHGAP11B, ARHGAP12, ARHGAP15, ARHGAP17, ARHGAP20, ARHGAP21, ARHGAP22, ARHGAP23, ARHGAP24, ARHGAP25, ARHGAP26, ARHGAP27, ARHGAP28, ARHGAP29, ARHGAP31, ARHGAP32, ARHGAP33, ARHGAP35, ARHGAP4, ARHGAP40, ARHGAP42, ARHGAP44,
ARHGAP45, ARHGAP5, ARHGAP6, ARHGAP8, ARHGDIA, ARHGDIB, ARHGEF1, ARHGEF10, ARHGEF10L, ARHGEF11, ARHGEF12, ARHGEF15, ARHGEF16, ARHGEF17, ARHGEF18, ARHGEF19, ARHGEF2, ARHGEF25, ARHGEF26, ARHGEF28, ARHGEF3, ARHGEF37, ARHGEF39, ARHGEF4, ARHGEF40,
ARHGEF6, ARHGEF7, ARHGEF9, ARID1A, ARID1B, ARID2, ARID3A, ARID3B, ARID4A, ARID4B, ARID5B, ARIH1, ARIH2, ARIH2OS, ARK2C, ARK2N, ARL1, ARL10, ARL13B, ARL14, ARL14EP, ARL14EPL, ARL15, ARL16, ARL2,
ARL2-SNX15, ARL2BP, ARL3, ARL4A, ARL4C, ARL4D, ARL5A, ARL5B, ARL6IP1, ARL6IP4, ARL6IP5, ARL6IP6, ARL8A, ARL8B, ARMC1, ARMC10, ARMC2, ARMC3, ARMC5, ARMC6, ARMC7, ARMC8, ARMC9, ARMCX3, ARMCX4,
ARMCX5, ARMCX6, ARMH1, ARMH2, ARMH3, ARMH4, ARMS2, ARNT, ARNT2, ARPC1A, ARPC1B, ARPC2, ARPC3, ARPC4, ARPC4-TTLL3, ARPC5, ARPC5L, ARPIN, ARPIN-AP3S2, ARPP19, ARRB1, ARRB2, ARRDC1, ARRDC2, ARRDC3,
ARRDC4, ARSA, ARSB, ARSD, ARSG, ARSJ, ARSK, ART1, ART4, ARTN, ARV1, ARVCF, ARX, AS3MT, ASAH1, ASAH2B, ASAP1, ASAP2, ASAP3, ASB1, ASB2, ASB3, ASB5, ASB6, ASB7,
ASB8, ASCC1, ASCC2, ASCC3, ASDURF, ASF1A, ASF1B, ASGR1, ASH1L, ASH2L, ASIC1, ASIC2, ASIC3, ASL, ASMTL, ASNS, ASNSD1, ASPH, ASPHD1, ASPHD2, ASPM, ASPNAT, ASPSCR1, ASRGL1, ASS1,
ASTE1, ASTN2, ASXL1, ASXL2, ASXL3, ATAD1, ATAD2, ATAD2B, ATAD3A, ATAD3B, ATAD5, ATAT1, ATE1, ATF1, ATF3, ATF4, ATF5, ATF6, ATF7, ATF7-NPFF, ATF7IP, ATF7IP2, ATG10, ATG101, ATG12,
ATG13, ATG14, ATG16L1, ATG16L2, ATG2A, ATG3, ATG4A, ATG4B, ATG4C, ATG4D, ATG5, ATG7, ATG9A, ATG9B, ATIC, ATL1, ATL2, ATL3, ATM, ATMIN, ATN1, ATOH1, ATOH8, ATOSA, ATOSB,
ATOX1, ATP10A, ATP10B, ATP10D, ATP11A, ATP11B, ATP11C, ATP12A, ATP13A1, ATP13A3, ATP13A4, ATP1A1, ATP1A3, ATP1A4, ATP1B1, ATP1B2, ATP1B3, ATP23, ATP2A1, ATP2A2, ATP2B1, ATP2B3, ATP2B4, ATP2C1, ATP5F1A,
ATP5F1B, ATP5F1D, ATP5MC1, ATP5MC2, ATP5MC3, ATP5ME, ATP5MF, ATP5MF-PTCD1, ATP5MG, ATP5MJ, ATP5MK, ATP5PB, ATP5PF, ATP5PO, ATP6AP1, ATP6AP1L, ATP6AP2, ATP6V0A1, ATP6V0A2, ATP6V0A4, ATP6V0C, ATP6V0D1, ATP6V0D2, ATP6V0E1, ATP6V0E2,
ATP6V1A, ATP6V1B1, ATP6V1B2, ATP6V1E1, ATP6V1E2, ATP6V1F, ATP6V1G2, ATP6V1G2-DDX39B, ATP6V1H, ATP7A, ATP8A1, ATP8A2, ATP8B1, ATP8B2, ATP8B3, ATP8B4, ATP9A, ATP9B, ATPAF1, ATPAF2, ATPSCKMT, ATR, ATRAID, ATRIP, ATRN,
ATXN1, ATXN10, ATXN1L, ATXN2, ATXN2L, ATXN3, ATXN7, ATXN7L1, ATXN7L2, ATXN7L3, ATXN7L3B, AUH, AUNIP, AUP1, AURKA, AURKAIP1, AURKB, AUTS2, AVEN, AVIL, AVL9, AVPI1, AVPR2, AXDND1, AXIN1,
AXIN2, AXL, AZGP1, AZI2, AZIN1, AZIN2, B2M, B3GALNT2, B3GALT4, B3GALT5, B3GALT6, B3GAT1, B3GAT3, B3GLCT, B3GNT2, B3GNT4, B3GNT5, B4GALNT1, B4GALNT3, B4GALNT4, B4GALT1, B4GALT2, B4GALT3, B4GALT4, B4GALT5,
B4GALT6, B4GALT7, B4GAT1, B9D1, B9D2, BAALC, BABAM1, BABAM2, BACE1, BACE2, BACH1, BACH2, BAD, BAG1, BAG2, BAG3, BAG5, BAG6, BAHCC1, BAHD1, BAIAP2, BAIAP2L1, BAIAP3, BAK1, BAMBI,
BANF1, BANP, BAP1, BAP18, BARD1, BARHL1, BARHL2, BARX2, BASP1, BATF, BATF2, BATF3, BAX, BAZ1A, BAZ1B, BAZ2A, BAZ2B, BBC3, BBIP1, BBLN, BBOF1, BBOX1, BBS1, BBS10, BBS2,
BBS4, BBS5, BBS7, BBS9, BBX, BCAM, BCAP29, BCAP31, BCAR1, BCAR3, BCAS2, BCAS3, BCAS4, BCAT1, BCAT2, BCDIN3D, BCKDHA, BCKDHB, BCKDK, BCL10, BCL11A, BCL11B, BCL2, BCL2A1, BCL2L1,
BCL2L11, BCL2L12, BCL2L13, BCL2L2, BCL3, BCL6, BCL6B, BCL7B, BCL7C, BCL9, BCL9L, BCLAF1, BCO1, BCO2, BCOR, BCORL1, BCR, BCS1L, BDH1, BDH2, BDKRB1, BDKRB2, BDNF, BDP1, BEAN1,
BECN1, BEGAIN, BEND3, BEND5, BEND6, BEND7, BEST1, BEST3, BEST4, BET1, BET1L, BEX4, BFAR, BFSP1, BGLAP, BHLHA15, BHLHE23, BHLHE40, BHLHE41, BHMT, BICC1, BICD1, BICD2, BICDL1, BICDL2,
BICRA, BICRAL, BID, BIK, BIN1, BIN3, BIRC2, BIRC3, BIRC5, BIRC6, BIRC7, BIVM, BKGD, BLACE, BLCAP, BLM, BLMH, BLOC1S1, BLOC1S2, BLOC1S3, BLOC1S5, BLOC1S5-TXNDC5, BLOC1S6, BLTP1, BLTP2,
BLTP3B, BLVRA, BLVRB, BLZF1, BMAL2, BMERB1, BMF, BMI1, BMP1, BMP2, BMP2K, BMP4, BMP5, BMP6, BMP7, BMP8A, BMP8B, BMPER, BMPR1A, BMPR1B, BMPR2, BMS1, BMX, BNC1, BNC2,
BNIP1, BNIP2, BNIP3, BNIP3L, BOC, BOD1, BOD1L1, BOLA1, BOLA3, BOP1, BORCS5, BORCS7, BORCS7-ASMT, BORCS8, BPGM, BPHL, BPI, BPIFB4, BPIFC, BPNT1, BPNT2, BPTF, BRAF, BRAP, BRCA1,
BRCA2, BRCC3, BRD1, BRD10, BRD2, BRD3, BRD3OS, BRD4, BRD8, BRD9, BRF1, BRF2, BRI3, BRI3BP, BRICD5, BRINP2, BRIP1, BRIX1, BRMS1, BRMS1L, BROX, BRPF1, BRPF3, BRSK1, BRWD1,
BRWD3, BSCL2, BSDC1, BSG, BSN, BTAF1, BTBD1, BTBD10, BTBD19, BTBD3, BTBD6, BTBD7, BTBD9, BTD, BTF3, BTF3L4, BTG1, BTG2, BTG3, BTK, BTN2A1, BTN3A3, BTNL8, BTNL9, BTRC,
BUB1B, BUB3, BUD13, BUD23, BUD31, BYSL, BZW1, BZW2, C10orf105, C10orf55, C10orf90, C11orf24, C11orf52, C11orf65, C11orf68, C11orf71, C11orf86, C11orf91, C11orf96, C11orf98, C12orf43, C12orf57, C12orf60, C12orf76, C14orf132,
C14orf180, C14orf93, C15orf40, C15orf61, C15orf62, C16orf46, C16orf95, C16orf96, C17orf100, C17orf107, C17orf113, C17orf58, C17orf67, C17orf75, C18orf21, C18orf32, C19orf12, C19orf25, C19orf33, C19orf38, C19orf44, C19orf47, C19orf48P, C19orf53, C19orf73,
C19orf81, C1D, C1GALT1, C1GALT1C1, C1GALT1C1L, C1orf105, C1orf116, C1orf122, C1orf141, C1orf159, C1orf167, C1orf174, C1orf198, C1orf21, C1orf216, C1orf226, C1orf35, C1orf52, C1orf53, C1orf74, C1QBP, C1QL1, C1QL2, C1QL4, C1QTNF1,
C1QTNF12, C1QTNF5, C1QTNF6, C1QTNF7, C1QTNF8, C1QTNF9, C1QTNF9B, C1R, C1RL, C1S, C20orf141, C20orf203, C20orf204, C20orf96, C21orf58, C21orf91, C22orf31, C22orf39, C22orf46P, C2CD2, C2CD2L, C2CD3, C2CD4C, C2CD4D, C2CD5,
C2orf15, C2orf42, C2orf68, C2orf72, C2orf76, C2orf81, C2orf92, C3, C3AR1, C3orf36, C3orf38, C3orf52, C3orf70, C3orf80, C4BPB, C4orf33, C4orf36, C4orf46, C4orf51, C4orf54, C5AR1, C5orf15, C5orf24, C5orf46, C5orf47,
C5orf52, C5orf63, C6orf120, C6orf136, C6orf15, C6orf52, C6orf62, C6orf89, C7orf25, C7orf57, C8G, C8orf33, C8orf44, C8orf58, C8orf74, C8orf76, C8orf82, C9, C9orf43, C9orf72, C9orf78, C9orf85, CA11, CA12, CA13,
CA2, CA4, CA8, CA9, CAAP1, CAB39, CABCOCO1, CABIN1, CABLES1, CABLES2, CABP1, CABP7, CABYR, CACFD1, CACHD1, CACNA1A, CACNA1B, CACNA1C, CACNA1D, CACNA1E, CACNA1G, CACNA1H, CACNA2D1, CACNA2D2, CACNA2D4,
CACNB1, CACNB3, CACNB4, CACNG2, CACNG5, CACNG8, CACTIN, CACUL1, CACYBP, CADM1, CADM2, CADPS2, CAGE1, CALB1, CALB2, CALCA, CALCB, CALCOCO1, CALCOCO2, CALCRL, CALD1, CALHM2, CALHM3, CALHM5, CALHM6,
CALM1, CALM2, CALM3, CALML6, CALR, CALR3, CALU, CALY, CAMK1D, CAMK1G, CAMK2B, CAMK2D, CAMK2G, CAMK2N1, CAMK2N2, CAMK4, CAMKK1, CAMKK2, CAMKV, CAMLG, CAMSAP2, CAMSAP3, CAMTA1, CAMTA2, CAND1,
CAND2, CANT1, CANX, CAP1, CAP2, CAPG, CAPN1, CAPN12, CAPN14, CAPN15, CAPN2, CAPN5, CAPN7, CAPN8, CAPN9, CAPNS1, CAPRIN1, CAPRIN2, CAPS, CAPS2, CAPZA1, CAPZA2, CAPZB, CARD10, CARD16,
CARD19, CARD8, CARF, CARHSP1, CARINH, CARM1, CARMIL1, CARMIL2, CARNMT1, CARNS1, CARS1, CARS2, CASC3, CASD1, CASK, CASKIN2, CASP1, CASP2, CASP3, CASP6, CASP7, CASP8, CASP9, CASQ1, CASS4,
CAST, CASTOR1, CASTOR3P, CASZ1, CAT, CATIP, CATSPER1, CATSPERB, CATSPERD, CATSPERE, CATSPERG, CAV1, CAV2, CAVIN1, CAVIN2, CAVIN4, CBARP, CBFA2T2, CBFA2T3, CBFB, CBL, CBLB, CBLC, CBLL1, CBLN1,
CBLN2, CBLN3, CBR1, CBR3, CBX1, CBX2, CBX3, CBX4, CBX5, CBX6, CBX7, CBX8, CBY1, CC2D1B, CC2D2A, CCAR1, CCAR2, CCBE1, CCDC102A, CCDC102B, CCDC106, CCDC107, CCDC110, CCDC112, CCDC117,
CCDC12, CCDC121, CCDC124, CCDC125, CCDC126, CCDC127, CCDC13, CCDC134, CCDC137, CCDC138, CCDC14, CCDC140, CCDC142, CCDC146, CCDC148, CCDC149, CCDC15, CCDC150, CCDC157, CCDC159, CCDC160, CCDC163, CCDC169, CCDC171, CCDC174,
CCDC177, CCDC178, CCDC18, CCDC183, CCDC184, CCDC186, CCDC190, CCDC191, CCDC192, CCDC194, CCDC196, CCDC197, CCDC198, CCDC24, CCDC25, CCDC28B, CCDC3, CCDC30, CCDC33, CCDC34, CCDC38, CCDC39, CCDC40, CCDC42, CCDC43,
CCDC47, CCDC51, CCDC57, CCDC59, CCDC6, CCDC62, CCDC63, CCDC69, CCDC7, CCDC71, CCDC71L, CCDC74A, CCDC74B, CCDC77, CCDC78, CCDC8, CCDC80, CCDC82, CCDC83, CCDC85A, CCDC85C, CCDC86, CCDC88A, CCDC88B, CCDC88C,
CCDC9, CCDC90B, CCDC91, CCDC92, CCDC93, CCDC97, CCDC9B, CCK, CCL15, CCL15-CCL14, CCL2, CCL24, CCL26, CCL27, CCL3, CCL5, CCL7, CCM2L, CCN1, CCN2, CCN3, CCN4, CCN5, CCN6, CCNA1,
CCNA2, CCNB1, CCNB1IP1, CCNB2, CCNB3, CCNC, CCND1, CCND2, CCND3, CCNDBP1, CCNE2, CCNF, CCNG1, CCNG2, CCNH, CCNI, CCNJ, CCNJL, CCNK, CCNL1, CCNL2, CCNO, CCNQ, CCNT1, CCNT2,
CCNY, CCNYL1, CCP110, CCPG1, CCR1, CCR10, CCR6, CCRL2, CCSAP, CCSER1, CCSER2, CCT2, CCT3, CCT4, CCT5, CCT6A, CCT6B, CCT7, CCT8, CCZ1, CCZ1B, CD109, CD151, CD163L1, CD164,
CD180, CD200R1L, CD22, CD226, CD24, CD248, CD274, CD276, CD2AP, CD2BP2, CD300E, CD300LD, CD300LG, CD320, CD34, CD37, CD40, CD44, CD46, CD47, CD55, CD58, CD59, CD63, CD68,
CD70, CD72, CD81, CD82, CD83, CD8A, CD93, CD99, CDA, CDADC1, CDC123, CDC14A, CDC14B, CDC16, CDC20, CDC20B, CDC25B, CDC25C, CDC26, CDC34, CDC37, CDC37L1, CDC40, CDC42, CDC42BPA,
CDC42BPB, CDC42BPG, CDC42EP1, CDC42EP2, CDC42EP3, CDC42EP4, CDC42EP5, CDC42SE1, CDC42SE2, CDC45, CDC50A, CDC50B, CDC5L, CDC6, CDC7, CDC73, CDCA2, CDCA4, CDCA5, CDCA7, CDCA7L, CDCA8, CDCP2, CDH1, CDH10,
CDH11, CDH13, CDH18, CDH2, CDH22, CDH23, CDH24, CDH26, CDH3, CDH4, CDH5, CDHR2, CDHR3, CDHR4, CDHR5, CDIN1, CDIP1, CDIPT, CDK1, CDK10, CDK11A, CDK11B, CDK12, CDK13, CDK14,
CDK15, CDK17, CDK18, CDK19, CDK20, CDK2AP1, CDK2AP2, CDK4, CDK5, CDK5R1, CDK5R2, CDK5RAP1, CDK5RAP2, CDK5RAP3, CDK6, CDK7, CDK8, CDK9, CDKAL1, CDKL1, CDKL3, CDKL4, CDKL5, CDKN1A, CDKN1B,
CDKN1C, CDKN2A, CDKN2AIP, CDKN2B, CDKN2C, CDKN2D, CDKN3, CDNF, CDON, CDPF1, CDR2, CDR2L, CDRT4, CDS2, CDT1, CDV3, CDX2, CDYL, CDYL2, CEACAM1, CEACAM19, CEACAM7, CEBPA, CEBPB, CEBPD,
CEBPG, CEBPZ, CECR2, CELA2A, CELF1, CELF2, CELF3, CELF4, CELF5, CELF6, CELSR1, CELSR2, CELSR3, CEMIP, CEMIP2, CEMP1, CENATAC, CENPA, CENPB, CENPBD1P, CENPC, CENPE, CENPF, CENPH, CENPK,
CENPL, CENPM, CENPO, CENPP, CENPQ, CENPS, CENPS-CORT, CENPT, CENPU, CENPV, CENPW, CEP104, CEP112, CEP120, CEP128, CEP131, CEP135, CEP15, CEP152, CEP162, CEP164, CEP170, CEP170B, CEP20, CEP290,
CEP295, CEP295NL, CEP350, CEP41, CEP43, CEP55, CEP57, CEP57L1, CEP63, CEP68, CEP70, CEP72, CEP76, CEP78, CEP83, CEP85, CEP85L, CEP95, CEP97, CEPT1, CERCAM, CERK, CERKL, CERS2, CERS4,
CERS5, CERS6, CERT1, CES2, CES3, CES4A, CETN2, CETP, CFAP119, CFAP144, CFAP184, CFAP20, CFAP206, CFAP20DC, CFAP210, CFAP221, CFAP263, CFAP276, CFAP298, CFAP298-TCP10L, CFAP300, CFAP36, CFAP410, CFAP418, CFAP43,
CFAP46, CFAP52, CFAP53, CFAP54, CFAP57, CFAP58, CFAP61, CFAP65, CFAP68, CFAP69, CFAP73, CFAP74, CFAP90, CFAP97, CFAP99, CFB, CFDP1, CFH, CFI, CFL1, CFL2, CFLAR, CGGBP1, CGN, CGNL1,
CGRRF1, CH25H, CHAC1, CHAF1A, CHAF1B, CHAMP1, CHCHD1, CHCHD10, CHCHD2, CHCHD3, CHCHD4, CHCHD5, CHCHD6, CHCHD7, CHCT1, CHD1, CHD1L, CHD2, CHD3, CHD4, CHD5, CHD6, CHD7, CHD8, CHD9,
CHDH, CHEK1, CHEK2, CHFR, CHGB, CHI3L1, CHI3L2, CHIA, CHIC2, CHIT1, CHKA, CHKB, CHLSN, CHML, CHMP1A, CHMP1B, CHMP2A, CHMP3, CHMP4A, CHMP4B, CHMP5, CHMP6, CHN1, CHN2, CHP1,
CHPF, CHPF2, CHPT1, CHRD, CHRM1, CHRM4, CHRNA1, CHRNA3, CHRNA4, CHRNA6, CHRNA7, CHRNB1, CHRNE, CHRNG, CHST10, CHST11, CHST12, CHST13, CHST14, CHST15, CHST3, CHST8, CHSY1, CHTF18, CHTF8,
CHTOP, CHUK, CHURC1, CHURC1-FNTB, CIAO1, CIAO2A, CIAO2B, CIAO3, CIAPIN1, CIART, CIB1, CIB2, CIB3, CIB4, CIBAR1, CIBAR2, CIC, CIDEB, CIITA, CILK1, CILP, CIMAP1C, CIMIP5, CIMIP6, CIMIP7,
CINP, CIP2A, CIPC, CIRBP, CIROZ, CISD1, CISD3, CISH, CIT, CITED1, CITED2, CIZ1, CKAP2, CKAP2L, CKAP4, CKAP5, CKB, CKS1B, CKS2, CLASP1, CLASP2, CLBA1, CLCC1, CLCF1, CLCN2,
CLCN3, CLCN4, CLCN5, CLCN6, CLCN7, CLDN1, CLDN11, CLDN12, CLDN16, CLDN2, CLDN23, CLDN3, CLDN4, CLDN6, CLDN7, CLDND1, CLDND2, CLEC11A, CLEC16A, CLEC19A, CLEC2B, CLEC2D, CLEC3B, CLEC9A, CLECL1,
CLHC1, CLIC1, CLIC2, CLIC3, CLIC4, CLIC5, CLINT1, CLIP1, CLIP2, CLIP3, CLIP4, CLK1, CLK2, CLK3, CLK4, CLMB, CLMN, CLMP, CLN3, CLN5, CLN6, CLN8, CLNS1A, CLOCK, CLP1,
CLPB, CLPP, CLPSL2, CLPTM1, CLPTM1L, CLPX, CLSPN, CLSTN1, CLSTN2, CLTA, CLTB, CLTC, CLTCL1, CLU, CLUH, CLUL1, CLXN, CLYBL, CMAS, CMBL, CMC1, CMC2, CMC4, CMIP, CMKLR2,
CMPK1, CMSS1, CMTM3, CMTM4, CMTM6, CMTM7, CMTM8, CMTR1, CMTR2, CNBD2, CNBP, CNDP2, CNEP1R1, CNGA1, CNGB1, CNIH1, CNIH2, CNIH3, CNKSR1, CNKSR3, CNN1, CNN2, CNN3, CNNM2, CNNM3,
CNNM4, CNOT1, CNOT10, CNOT11, CNOT12, CNOT2, CNOT6, CNOT6L, CNOT7, CNOT8, CNOT9, CNP, CNPPD1, CNPY1, CNPY4, CNR1, CNR2, CNST, CNTD1, CNTFR, CNTN2, CNTN3, CNTN4, CNTNAP1, CNTNAP2,
CNTNAP3B, CNTRL, CNTROB, COA1, COA3, COA4, COA5, COA6, COA7, COA8, COASY, COBL, COBLL1, COCH, COG1, COG2, COG3, COG4, COG5, COG7, COG8, COIL, COL11A1, COL11A2, COL12A1,
COL13A1, COL14A1, COL15A1, COL16A1, COL18A1, COL19A1, COL1A1, COL1A2, COL21A1, COL23A1, COL25A1, COL27A1, COL2A1, COL3A1, COL4A1, COL4A2, COL4A5, COL4A6, COL5A1, COL5A2, COL5A3, COL6A1, COL6A2, COL6A3, COL7A1,
COL8A1, COL9A2, COL9A3, COLEC10, COLEC11, COLEC12, COLGALT1, COLQ, COMMD1, COMMD10, COMMD2, COMMD3, COMMD4, COMMD5, COMMD6, COMMD7, COMMD8, COMMD9, COMT, COMTD1, COP1, COPA, COPB1, COPB2, COPG1,
COPRS, COPS2, COPS3, COPS4, COPS5, COPS6, COPS7A, COPS7B, COPS8, COPS9, COPZ1, COQ10A, COQ10B, COQ2, COQ3, COQ4, COQ5, COQ6, COQ7, COQ8A, COQ8B, COQ9, CORIN, CORO1A, CORO1B,
CORO1C, CORO2A, CORO2B, CORO6, CORO7, CORO7-PAM16, COTL1, COX10, COX15, COX16, COX17, COX18, COX19, COX20, COX4I1, COX5A, COX5B, COX6A1, COX6B1, COX6B2, COX6C, COX7A1, COX7A2, COX7A2L, COX7B,
COX7C, COX8A, COXFA4, COXFA4L3, CP, CPA1, CPA2, CPA3, CPA4, CPAMD8, CPAP, CPD, CPE, CPEB1, CPEB2, CPEB4, CPED1, CPLANE2, CPLX1, CPLX2, CPLX3, CPM, CPNE1, CPNE2, CPNE3,
CPNE4, CPNE5, CPNE7, CPNE8, CPOX, CPPED1, CPQ, CPS1, CPSF1, CPSF2, CPSF3, CPSF4, CPSF4L, CPSF6, CPSF7, CPT1A, CPT1B, CPT1C, CPT2, CPTP, CPVL, CPZ, CRABP1, CRABP2, CRACD,
CRACDL, CRACR2B, CRADD, CRAMP1, CRAT, CRB1, CRB2, CRBN, CRCP, CREB1, CREB3, CREB3L1, CREB3L2, CREB3L4, CREB5, CREBBP, CREBL2, CREBZF, CREG2, CRELD1, CRELD2, CREM, CRHR1, CRHR2, CRIM1,
CRIP1, CRIP2, CRIPAK, CRISP1, CRISPLD2, CRK, CRKL, CRLF1, CRLF2, CRLF3, CRLS1, CRMP1, CRNKL1, CROCC, CROT, CRTAC1, CRTAM, CRTAP, CRTC1, CRTC2, CRTC3, CRY1, CRY2, CRYAB, CRYBA2,
CRYBB2, CRYBG1, CRYBG3, CRYGC, CRYGN, CRYGS, CRYL1, CRYM, CRYZ, CRYZL1, CS, CSAD, CSDC2, CSDE1, CSE1L, CSF1, CSF1R, CSF2RA, CSF3R, CSGALNACT1, CSGALNACT2, CSHL1, CSK, CSKMT, CSMD1,
CSMD2, CSMD3, CSNK1A1, CSNK1D, CSNK1E, CSNK1G1, CSNK1G2, CSNK2A1, CSNK2A2, CSNK2B, CSPG4, CSPP1, CSRNP1, CSRNP2, CSRNP3, CSRP1, CSRP2, CST1, CST2, CST3, CST4, CST5, CST6, CST9, CSTB,
CSTF1, CSTF2, CSTF2T, CSTF3, CSTPP1, CT62, CTBP1, CTBP2, CTBS, CTC1, CTCF, CTDNEP1, CTDP1, CTDSP1, CTDSP2, CTDSPL, CTDSPL2, CTF1, CTH, CTHRC1, CTIF, CTNNA1, CTNNA2, CTNNAL1, CTNNB1,
CTNNBIP1, CTNNBL1, CTNND1, CTNND2, CTPS1, CTPS2, CTR9, CTSA, CTSB, CTSC, CTSD, CTSH, CTSL, CTSS, CTSV, CTTN, CTTNBP2, CTTNBP2NL, CTU1, CTU2, CTXN1, CTXN2, CUEDC1, CUEDC2, CUL1,
CUL2, CUL3, CUL4A, CUL4B, CUL5, CUL7, CUL9, CUTA, CUTC, CUX1, CUX2, CUZD1, CWC15, CWC25, CWC27, CWF19L1, CWF19L2, CXADR, CXCL12, CXCL14, CXCL16, CXCL2, CXCL8, CXCR6, CXorf38,
CXorf58, CXXC1, CXXC4, CXXC5, CYB561, CYB561A3, CYB561D1, CYB5D1, CYB5D2, CYB5R1, CYB5R2, CYB5R3, CYB5R4, CYB5R5, CYBA, CYBC1, CYBRD1, CYC1, CYCS, CYFIP1, CYFIP2, CYGB, CYLD, CYP11A1, CYP19A1,
CYP1A1, CYP1B1, CYP20A1, CYP24A1, CYP26A1, CYP26B1, CYP27C1, CYP2B6, CYP2E1, CYP2J2, CYP2R1, CYP2U1, CYP2W1, CYP39A1, CYP3A5, CYP46A1, CYP4B1, CYP4F11, CYP4F12, CYP4F22, CYP4F3, CYP4F8, CYP4V2, CYP51A1, CYREN,
CYRIA, CYRIB, CYS1, CYSLTR2, CYSTM1, CYTH1, CYTH2, CYTIP, CZIB, D2HGDH, DAAM1, DAAM2, DAB1, DAB2, DAB2IP, DACH1, DACT1, DACT3, DAD1, DAG1, DAGLA, DAGLB, DALRD3, DAND5, DAP,
DAP3, DAPK1, DAPK2, DAPK3, DAPP1, DARS1, DARS2, DAW1, DAXX, DAZAP1, DAZAP2, DBF4, DBF4B, DBI, DBN1, DBNDD1, DBNDD2, DBNL, DBP, DBR1, DBT, DBX1, DBX2, DCAF11, DCAF12,
DCAF13, DCAF16, DCAF17, DCAF4, DCAF5, DCAF6, DCAF7, DCAF8, DCAKD, DCBLD1, DCBLD2, DCC, DCDC2B, DCK, DCLK1, DCLK2, DCLRE1A, DCLRE1B, DCLRE1C, DCN, DCP1A, DCP1B, DCP2, DCPH1, DCTD,
DCTN1, DCTN5, DCTN6, DCTPP1, DCUN1D2, DCUN1D3, DCUN1D4, DCUN1D5, DCXR, DDA1, DDAH1, DDAH2, DDB1, DDB2, DDHD1, DDHD2, DDI2, DDIAS, DDIT3, DDIT4, DDIT4L, DDN, DDO, DDOST, DDR1,
DDR2, DDX1, DDX10, DDX11, DDX17, DDX18, DDX19A, DDX19B, DDX23, DDX24, DDX25, DDX27, DDX31, DDX39A, DDX39B, DDX3X, DDX41, DDX42, DDX46, DDX47, DDX5, DDX50, DDX51, DDX54, DDX55,
DDX56, DDX59, DDX6, DDX60L, DEAF1, DECR1, DECR2, DEDD, DEDD2, DEF6, DEF8, DEFB124, DEFB135, DEGS1, DEK, DELE1, DELEC1, DENND10, DENND1A, DENND1B, DENND2B, DENND2C, DENND3, DENND4A, DENND4B,
DENND4C, DENND5A, DENND5B, DENND6A, DENND6B, DENR, DEPDC1, DEPDC4, DEPDC5, DEPP1, DEPTOR, DERA, DERL1, DERL2, DERPC, DES, DESI1, DESI2, DET1, DEXI, DFFA, DFFB, DGAT1, DGAT2, DGCR2,
DGCR6L, DGCR8, DGKA, DGKB, DGKD, DGKE, DGKG, DGKH, DGKI, DGKZ, DGLUCY, DGUOK, DHCR24, DHCR7, DHDDS, DHDH, DHFR, DHFR2, DHODH, DHPS, DHRS1, DHRS12, DHRS13, DHRS2, DHRS3,
DHRS4, DHRS7, DHRS9, DHRSX, DHTKD1, DHX15, DHX16, DHX29, DHX30, DHX32, DHX33, DHX34, DHX35, DHX36, DHX37, DHX38, DHX40, DHX57, DHX8, DHX9, DIABLO, DIAPH1, DICER1, DIDO1, DIMT1,
DIO2, DIO3, DIP2A, DIP2B, DIP2C, DIPK1A, DIPK1B, DIPK1C, DIPK2A, DIRAS1, DIRAS2, DIS3, DIS3L, DIS3L2, DISC1, DISP2, DISP3, DIXDC1, DKC1, DKFZp434P228, DKK1, DKK2, DKK3, DKK4, DKKL1,
DLAT, DLC1, DLD, DLEC1, DLEU1, DLG1, DLG3, DLG4, DLG5, DLGAP1, DLGAP2, DLGAP3, DLGAP4, DLGAP5, DLK1, DLK2, DLL1, DLL4, DLST, DLX1, DLX2, DLX4, DLX6, DMAC2, DMAC2L,
DMAP1, DMD, DMGDH, DMKN, DMPK, DMRT1, DMRT2, DMRT3, DMRTA2, DMTF1, DMTN, DMWD, DMXL1, DNAAF1, DNAAF10, DNAAF11, DNAAF19, DNAAF3, DNAAF4, DNAAF5, DNAAF8, DNAH10OS, DNAH11, DNAH12, DNAH14,
DNAH2, DNAH5, DNAH7, DNAH8, DNAH9, DNAI1, DNAI3, DNAJA1, DNAJA2, DNAJA3, DNAJA4, DNAJB1, DNAJB11, DNAJB12, DNAJB13, DNAJB2, DNAJB4, DNAJB5, DNAJB6, DNAJB8, DNAJC1, DNAJC10, DNAJC11, DNAJC13, DNAJC14,
DNAJC15, DNAJC16, DNAJC17, DNAJC18, DNAJC19, DNAJC2, DNAJC22, DNAJC24, DNAJC25, DNAJC25-GNG10, DNAJC27, DNAJC3, DNAJC30, DNAJC4, DNAJC5, DNAJC6, DNAJC7, DNAJC8, DNAL1, DNAL4, DNASE1, DNASE1L1, DNASE1L3, DNER, DNHD1,
DNLZ, DNM1, DNM1L, DNM2, DNM3, DNMBP, DNMT1, DNMT3A, DNMT3B, DNPEP, DNPH1, DNTTIP1, DNTTIP2, DOC2A, DOC2B, DOCK10, DOCK2, DOCK4, DOCK5, DOCK6, DOCK7, DOCK8, DOCK9, DOHH, DOK1,
DOK4, DOK5, DOK6, DOK7, DOLK, DONSON, DOP1A, DOT1L, DPAGT1, DPCD, DPEP1, DPF1, DPH1, DPH2, DPH3, DPH5, DPH6, DPH7, DPM1, DPM2, DPP3, DPP4, DPP7, DPP8, DPP9,
DPPA2, DPT, DPY19L1, DPY19L2, DPY19L3, DPY19L4, DPYD, DPYS, DPYSL2, DPYSL3, DPYSL4, DR1, DRAM1, DRAM2, DRAP1, DRAXIN, DRC10, DRC11, DRC12, DRC3, DRC4, DRC7, DRC8, DRC9, DRD1,
DRD2, DRD3, DRD4, DRG1, DRG2, DROSHA, DRP2, DSCAML1, DSCC1, DSE, DSG2, DSN1, DST, DSTN, DSTYK, DTD1, DTD2, DTHD1, DTL, DTNA, DTNB, DTNBP1, DTWD1, DTWD2, DTX1,
DTX2, DTX3, DTYMK, DUS1L, DUS2, DUS3L, DUS4L, DUSP1, DUSP10, DUSP11, DUSP12, DUSP13B, DUSP14, DUSP16, DUSP18, DUSP2, DUSP21, DUSP22, DUSP23, DUSP28, DUSP29, DUSP3, DUSP4, DUSP5, DUSP6,
DUSP8, DUT, DUX4, DVL1, DVL2, DVL3, DXO, DYDC1, DYDC2, DYM, DYNC1H1, DYNC1I1, DYNC1I2, DYNC1LI1, DYNC1LI2, DYNC2H1, DYNC2I1, DYNC2I2, DYNC2LI1, DYNLL1, DYNLL2, DYNLRB2, DYNLT1, DYNLT2, DYNLT2B,
DYNLT3, DYNLT4, DYRK1A, DYRK1B, DYRK2, DYRK3, DYRK4, DYSF, DZANK1, DZIP1L, DZIP3, E2F1, E2F2, E2F3, E2F4, E2F6, E2F7, E2F8, E4F1, EAF1, EAF2, EAPP, EARS2, EBAG9, EBF1,
EBF2, EBF3, EBF4, EBI3, EBLN2, EBNA1BP2, EBP, EBPL, ECE1, ECE2, ECH1, ECHDC1, ECHDC2, ECHDC3, ECI1, ECI2, ECM1, ECM2, ECPAS, ECSIT, ECT2, EDAR, EDC3, EDC4, EDDM13,
EDEM1, EDEM2, EDEM3, EDF1, EDIL3, EDN1, EDNRA, EDRF1, EEA1, EED, EEF1A1, EEF1A2, EEF1AKMT2, EEF1AKMT3, EEF1AKMT4, EEF1AKMT4-ECE2, EEF1B2, EEF1D, EEF1G, EEF2, EEF2K, EEF2KMT, EEFSEC, EEIG1, EEIG2,
EEPD1, EFCAB10, EFCAB11, EFCAB12, EFCAB13, EFCAB14, EFCAB3, EFCAB6, EFCAB7, EFCC1, EFEMP2, EFHB, EFHC1, EFHD1, EFHD2, EFL1, EFNA1, EFNA2, EFNA3, EFNA4, EFNA5, EFNB1, EFNB2, EFNB3, EFR3A
